tRNA export from nucleus
Xenopus laevis, Gene Ontology annotations

The directed movement of tRNA from the nucleus to the cytoplasm.

Identifier: GO:0006409
Synonyms: tRNA export from cell nucleus; tRNA export out of nucleus; tRNA transport from nucleus to cytoplasm; tRNA-nucleus export
Parent terms: is a RNA export from nucleus; is a tRNA transport
Child terms with annotated genes: tRNA re-export from nucleus (1)
Aspect: biological process
Evidence codes: IEA electronic annotation

Genes annotated directly (1):
- xpot.S (exportin, tRNA S homeolog): acts upstream of or within, IEA
